Structure: adult antennal lobe projection neuron DM1 lPN
Species: Drosophila melanogaster
Database: Alliance of Genome Resources curated wild-type expression
Description: Adult uniglomerular antennal lobe projection neuron from the lateral neuroblast (ALl1) dorsal hemilineage with dendrites that mainly innervate antennal lobe glomerulus DM1 (Bates et al., 2020). The axons of these neurons innervate a small area at the dorsoposterior edge of the lateral horn. There is around one of these per hemisphere, it fasciculates with the medial antennal lobe tract and it is cholinergic (Bates et al., 2020). Its boutons in the mushroom body calyx are widely distributed, mostly within the ventral half (Li et al., 2020). It is the only uniglomerular projection neuron to receive input in DM1 (Li et al., 2020).
Identifier: FBbt:00067369
Synonyms: DM1 lPN; DM1_lPN; iACT (DM1); mALT (DM1)
Parent terms: is a adult uniglomerular antennal lobe projection neuron lPN; is a adult olfactory projection neuron; is a antennal lobe projection neuron to mushroom body; is a adult antennal lobe projection neuron to lateral horn; is a adult cholinergic neuron; is a medial antennal lobe tract projection neuron

Genes expressed here (4):
- Chi (Chip): (adult stage, immunohistochemistry) PMID:17276922
- ct (cut): (adult stage, immunohistochemistry) PMID:17276922
- tup (tailup): (adult stage, immunohistochemistry) PMID:17276922
- vvl (ventral veins lacking): (adult stage, immunohistochemistry) PMID:17276922
